# regulation of multicellular organism growth

Organism: Rattus norvegicus
Source: Gene Ontology annotations
Aspect: biological process
Evidence codes: IEA electronic annotation; ISO sequence orthology; ISS sequence or structural similarity

Any process that modulates the frequency, rate or extent of growth of the body of an organism so that it reaches its usual body size.

Genes annotated directly (6):
- App (amyloid beta precursor protein): acts upstream of or within, ISO | involved in, ISS
- Fto (FTO, alpha-ketoglutarate dependent dioxygenase): involved in, IEA; ISO
- Ghr (growth hormone receptor): involved in, ISO
- Sod1 (superoxide dismutase 1): acts upstream of or within, ISO | involved in, ISS
- Stat5a (signal transducer and activator of transcription 5A): involved in, ISO
- Stat5b (signal transducer and activator of transcription 5B): involved in, ISO

Genes annotated directly: acts upstream of or within, ISO (27):
Afg3l2 Atrn Cacna2d2 Daxx Drd3 Fosl2 G6pd Gamt Gdf5 Gpat4 Hdac3 Htra2 Mbd5 Mfsd2a Ncor1 Nppc Npy1r Pik3ca Prlh Sgpl1 Siah1 Socs2 Spr Stat3 Suv39h1
Tnks2 Zmpste24

Further genes annotated to more specific terms (52):
- Lgmn (legumain)
- Sh3pxd2b (SH3 and PX domains 2B)
- Dio3 (iodothyronine deiodinase 3)
- Drd2 (dopamine receptor D2)
- Mkks (MKKS centrosomal shuttling protein)
- Gpr21 (G protein-coupled receptor 21)
- Gdf15 (growth differentiation factor 15)
- Agt (angiotensinogen)
- Fxn (frataxin)
- Tshr (thyroid stimulating hormone receptor)
- Atxn2 (ataxin 2)
- Vil1 (villin 1)
- Creb1 (cAMP responsive element binding protein 1)
- Hmga2 (high mobility group AT-hook 2)
- Gpam (glycerol-3-phosphate acyltransferase, mitochondrial)
- Adrb2 (adrenoceptor beta 2)
- Ghsr (growth hormone secretagogue receptor)
- Slc6a3 (solute carrier family 6 member 3)
- Ppib (peptidylprolyl isomerase B)
- Pou3f2 (POU class 3 homeobox 2)
- Ptch1 (patched 1)
- Plac8 (placenta associated 8)
- Bbs4 (Bardet-Biedl syndrome 4)
- Adrb3 (adrenoceptor beta 3)
- Bcl2 (BCL2, apoptosis regulator)
- Ikzf1 (IKAROS family zinc finger 1)
- Pex5 (peroxisomal biogenesis factor 5)
- Igf2 (insulin-like growth factor 2)
- Alms1 (ALMS1, centrosome and basal body associated protein)
- Bbs2 (Bardet-Biedl syndrome 2)
- Celf1 (CUGBP, Elav-like family member 1)
- Sgip1 (SH3GL interacting endocytic adaptor 1)
- Pls1 (plastin 1)
- Adrb1 (adrenoceptor beta 1)
- Flt3 (Fms related receptor tyrosine kinase 3)
- Ezr (ezrin)
- Smo (smoothened, frizzled class receptor)
- Stc2 (stanniocalcin 2)
- Foxs1 (forkhead box S1)
- Ankrd26 (ankyrin repeat domain 26)
- Rai1 (retinoic acid induced 1)
- Pou1f1 (POU class 1 homeobox 1)
- Hsf1 (heat shock transcription factor 1)
- Nipbl (NIPBL, cohesin loading factor)
- Gh1 (growth hormone 1)
- Atp8a2 (ATPase phospholipid transporting 8A2)
- Csf1 (colony stimulating factor 1)
- Sptbn4 (spectrin, beta, non-erythrocytic 4)
- Ghrh (growth hormone releasing hormone)
- Ghrhr (growth hormone releasing hormone receptor)
- Gnas (GNAS complex locus)
- Chd7 (chromodomain helicase DNA binding protein 7)

Identifier: GO:0040014
Synonyms: regulation of body growth; regulation of body size
Parent terms: is a regulation of developmental growth; is a regulation of multicellular organismal process
Regulates: regulates multicellular organism growth
Child terms with annotated genes: negative regulation of multicellular organism growth (16); positive regulation of multicellular organism growth (41)
